# scoliosis

Organism: Homo sapiens
Source: GenCC gene-disease validity submissions

Genes (1):
- POC5 (POC5 centriolar protein): strong (autosomal dominant, PanelApp Australia) PMID:25642776 PMID:29272404

Identifier: MONDO:0005392
